Gene set: PERIPHERAL GANGLION
Species: Homo sapiens
Database: Enrichr library TISSUES Experimental 2025
Set type: genes or proteins expressed in a tissue or cell type
Resource: https://tissues.jensenlab.org/Search

Genes (284):
A2M, AARS2, ABCA8, ACTA2, AGAP3, AKR1B1, ALDOC, ANKRD20A1, ANP32B, ANXA5, AP2A1, APOD, APP, ATF4, ATP1A2, ATP1B3, ATP5F1A, ATP5F1B, ATP5F1E, ATP5PD, AZGP1, B2M, BASP1, BEX3, BPHL,
C1S, CALM2, CAMK2N2, CAP1, CCNI, CD59, CD63, CD74, CD81, CD9, CD99, CDH19, CLU, CNBP, COL1A2, COX6A1, COX6C, COX7A2, COX7B, COXFA4, CRYAB, CS, CSRP1, CST3, CWC22,
CXXC1, CYB5R3, DAG1, DCN, DDX17, DDX5, DDX55, DNAJC5, DPYSL2, DSTN, DUSP12, DYNLL1, DYNLRB1, EEF1B2, EEF2, EIF1, EIF3L, EIF4A2, EIF4G2, EML6, EPB41L5, FAM111B, FAM133A, FAU, FKBP1C,
FMOD, FSCB, FSTL1, FTH1, GABARAP, GABARAPL2, GATM, GIMAP7, GLUL, GPM6B, GPX3, GRTP1, GSN, H3-3B, H3-5, HINT1, HLA-DMB, HLA-DRA, HLA-DRB3, HNRNPA2B1, HNRNPH2, HSP90AA1, HSP90AB1, HSPA1A, HSPA1B,
HSPA5, HSPA8, IGFBP4, IGFBP7, INO80B, IQCC, ITM2B, JUND, KIF23, KMT5C, LAMTOR1, LAPTM4A, LDHA, LGALS1, LGALS3, LILRA4, LONP1, LPL, MAP1B, MAP1LC3B, MGP, MORF4L1, MORF4L2, MTCH1, MTPN,
MXRA7, MYL12A, MYL12B, MYL6, MYL6B, MYO18B, NDFIP1, NDRG1, NDUFS5, NEFH, NEFM, NFKBIA, NOP53, NPM1, NPPC, NSA2, NUP210L, OAZ1, OTUD6B, PAGE3, PARK7, PCBP1, PDCD6IP, PEA15, PEBP1,
PGAM4, PLCD3, PLEKHA7, PLP1, PLPP3, PMP2, POMP, PPA1, PPP2R1A, PRAM1, PRDX1, PRG2, PRPH2, PXMP2, PYM1, RAB23, RACK1, RBFOX2, RETSAT, RFTN2, RGCC, RHOA, RHOB, RPL10A, RPL11,
RPL14, RPL18A, RPL19, RPL23, RPL27, RPL27A, RPL28, RPL30, RPL32, RPL34, RPL35, RPL35A, RPL36A, RPL37, RPL37A, RPL38, RPL39, RPL4, RPL5, RPL6, RPL8, RPL9, RPLP0, RPLP1, RPLP2,
RPS11, RPS13, RPS14, RPS15, RPS15A, RPS16, RPS18, RPS19, RPS21, RPS23, RPS24, RPS25, RPS27A, RPS27L, RPS28, RPS29, RPS3, RPS3A, RPS4X, RPS5, RPS6, RPS7, RPS8, RPS9, RSF1,
RTN3, RTN4, S100A10, S100A5, S100B, SCAND3, SELENOW, SEPTIN7, SERINC1, SERPING1, SFTPA2, SKP1, SLC25A6, SLC38A1, SLC6A17, SNRPD2, SNX32, SOD1, SPARC, SPARCL1, SPATA9, SRP14, STMN2, SYT13, SYT4,
TAGLN, TCEAL6, TEX35, TIMP3, TMA7, TMEM176A, TMSB10, TMSB4X, TOMM40, TOMM7, TPT1, TSC22D1, TSC22D3, TTBK1, TUBA1A, TXNIP, UBA52, UBB, UBC, UCHL1, UQCRB, USP48, VDAC2, VIM, VPS52,
WNT3A, YBX1, YWHAE, YWHAH, YWHAQ, ZFP36, ZNF28, ZNF75A, ZNF786
